SMIM26 (Homo sapiens): relations recorded in curated interaction databases

SMIM26 interacts with DDX39A (BioGRID) [PMID 32393512]; TNIP2 (BioGRID) [PMID 27609421].